Gene set: Ets domain
Species: Homo sapiens
Database: Harmonizome dataset InterPro Predicted Protein Domain Annotations
Link: https://www.ebi.ac.uk/interpro/entry/IPR000418
Set type: protein domain
Association: protein-protein domain associations by sequence similarity to domain signatures
Measurement: association by computational motif search

Genes (28):
- ETV6 (ETS variant transcription factor 6)
- ELK1 (ETS transcription factor ELK1)
- ETS2 (ETS proto-oncogene 2, transcription factor)
- ELK4 (ETS transcription factor ELK4)
- ETV7 (ETS variant transcription factor 7)
- ELF5 (E74 like ETS transcription factor 5)
- SPI1 (Spi-1 proto-oncogene)
- SPDEF (SAM pointed domain containing ETS transcription factor)
- ELF1 (E74 like ETS transcription factor 1)
- ELF4 (E74 like ETS transcription factor 4)
- ELF2 (E74 like ETS transcription factor 2)
- FEV (FEV transcription factor, ETS family member)
- ERF (ETS2 repressor factor)
- FLI1 (Fli-1 proto-oncogene, ETS transcription factor)
- GABPA (GA binding protein transcription factor subunit alpha)
- ETV3 (ETS variant transcription factor 3)
- ETV1 (ETS variant transcription factor 1)
- ETV2 (ETS variant transcription factor 2)
- ETV3L (ETS variant transcription factor 3 like)
- ELF3 (E74 like ETS transcription factor 3)
- SPIC (Spi-C transcription factor)
- ETS1 (ETS proto-oncogene 1, transcription factor)
- ETV4 (ETS variant transcription factor 4)
- ETV5 (ETS variant transcription factor 5)
- ERG (ETS transcription factor ERG)
- EHF (ETS homologous factor)
- ELK3 (ETS transcription factor ELK3)
- SPIB (Spi-B transcription factor)
